Organism: Homo sapiens
Source: miEAA, NPInter mature

microRNAs (9):
- hsa-miR-1307-3p
- hsa-miR-143-3p
- hsa-miR-3129-5p
- hsa-miR-3130-3p
- hsa-miR-371a-3p
- hsa-miR-4282
- hsa-miR-516a-3p
- hsa-miR-516b-3p
- hsa-miR-545-3p

microRNA set: RASGEF1A
